Organism: Homo sapiens
Source: Harmonizome dataset HMDB Metabolites of Enzymes
Set type: metabolite
Association: protein-metabolite associations by manual literature curation
Measurement: association by literature curation

Genes (39):
PIGN LBP GM2A PIGO GPAA1 PIGH B3GNT5 PIGQ PIGZ GLTPD2 GBGT1 PIGG PIGW PIGU NPC2 GBA2 PLEKHA8P1 PLEKHA8 CD1C PIGF PIGX PIGA PIGM PIGT CD1A
PIGY GLTP B3GALT5 PIGV PIGL CPTP PIGC CD1E CD1B PIGK PIGS CD1D PIGB PIGP

Gene list: Ganglioside GD3 (d18:0/18:1(9Z))
Link: http://www.hmdb.ca/metabolites/HMDB11861
